Multicomponent signaling complex, anti-CD40 stimulated (Birc2, Birc3, Cd40, Ikbkg, Map2k4, Map2k7, Map3k1, Traf2, Ube2n)
Homo sapiens, Harmonizome dataset CORUM Protein Complexes

Link: http://mips.helmholtz-muenchen.de/genre/proj/corum/complexdetails.html?id=5737
Set type: protein complex
Association: protein-protein complex associations from curated complexes
Measurement: association by literature curation

Genes (9):
BIRC2 BIRC3 CD40 IKBKG MAP2K4 MAP2K7 MAP3K1 TRAF2 UBE2N
